solute:sodium symporter activity
Xenopus laevis, Gene Ontology annotations

Enables the transfer of a solute or solutes from one side of a membrane to the other according to the reaction: solute(out) + Na+(out) = solute(in) + Na+(in).

Identifier: GO:0015370
Parent terms: is a sodium ion transmembrane transporter activity; is a solute:monoatomic cation symporter activity
Child terms with annotated genes: amino acid:sodium symporter activity (7); organic acid:sodium symporter activity (9); D-glucose:sodium symporter activity (1); sodium:phosphate symporter activity (5); sodium:bicarbonate symporter activity (2); monoatomic anion:sodium symporter activity (8)
Aspect: molecular function
Evidence codes: IEA electronic annotation

Genes annotated directly: enables, IEA (8):
slc13a2.L, slc13a2.S, slc13a3.L, slc13a4l.L, slc13a4l.S, slc13a5.L, slc13a5.S, slc5a9.L

Further genes annotated to more specific terms (23):
slc6a6.S, slc6a6.L, slc38a7.L, slc34a2.S, slc60a2.S, slc6a1l.S, slc17a7.S, slc6a9.L, slc6a1.S, slc6a4.L, slc4a4.S, slc5a8.L, slc34a2.L, slc6a12.L, slc4a4.L, slc5a5.L, slc6a5.S, slc20a2.L, slc6a3.S, slc6a9.S, slc6a2.S, slc6a4.S, slc34a3.L
